Organism: Mus musculus (genes given as human orthologs)
Source: Harmonizome dataset BioGPS Mouse Cell Type and Tissue Gene Expression Profiles
Set type: cell type or tissue
Association: gene-cell type or tissue associations by differential expression of gene across cell types and tissues
Measurement: gene expression by microarray

High expression (1641):
DLGAP5, SMPD4, SKA3, XRCC1, ZFP42, PABIR2, NLE1, AEN, PWP1, KIFC1, TICRR, ALKBH8, ALKBH1, SNAPC4, NPHS1, POLR3E, POLR3B, TMEM207, ZSCAN10, SALL1, DNA2, HSD17B14, GTSE1, NSUN2, PHC1,
NSD1, OR6X1, LMNB2, TAF7, FOSB, ZFP64, SKP2, SLC7A3, NOP58, USP37, TFDP2, ZBED5, MYCN, CCNF, CDC25C, SLX1B, NOL11, ERCC6L, CDYL2, TCF15, HMMR, IL17B, KIF11, TMEM87A, XPO4,
TAF5L, TET1, FARSA, FGF4, ARID5B, KDM5B, ETV5, SP2, GALR2, RNF138, CDC73, B3GNT7, PLK1, PLK3, DPPA2, DPPA4, ZWILCH, LEFTY2, LEFTY1, RPUSD2, MBTPS2, WDR59, STRA8, CHTF18, MAP7D3,
DEPDC1B, NVL, HMGXB4, OR6C70, DTL, RRN3, MMS22L, CFL1, MAMSTR, PIGL, HELLS, ERAS, DNMT3L, ZDHHC15, DDX46, TXLNG, FOXD3, LRFN1, PCDHB12, MBD4, PTGDR2, OR8D1, ZIC3, TUBB2B, NR0B1,
GDF3, POP1, FASTKD2, XKR5, USP44, UTF1, FOXN4, PIM1, BRIX1, OR10H3, BCLAF1, USP36, IMPA2, DEPDC1, DENND2C, KNOP1, RMP64, SUPT16H, NOM1, ENOX1, ACTL6A, ZNF616, ARK2N, MBTD1, TENT4B,
CIP2A, CEP295, PPP2R2D, TFAM, MCPH1, YTHDF1, RFC5, PPWD1, SRBD1, KIF2C, NASP, SACK1D, SMNDC1, MRPS27, TAF1D, NUP85, GTPBP10, JARID2, UMPS, U2AF1, PLEKHA7, ACER1, PUM1, MDN1, NUCLEOLIN,
PWWP2A, MRPL45, UTP6, POLI, RPF2, SF3B3, HELB, SF3A1, CBFA2T2, EIF1AX, TONSL, MANBA, PCGF2, SP1, UTP14A, PSMD7, MCM2, SYNCRIP, ERCC6L2, GUF1, DHX9, JADE1, TMCO1, POU5F1, LEO1,
RPL7L1, NOL9, CDC20, U2SURP, TCERG1, ZC3HC1, ZNF518A, EPC2, AGGF1, LAS1L, MNT, FOXH1, RIF1, PRR3, GPN1, DBR1, YBEY, UTP15, SIRT1, MAK16, POLR2B, CRIPTO, LIN9, SEH1L, BBC3,
DCAF1, SENP3, SDAD1, CHERP, SRRT, AFG3L1P, MCM5, ESRRB, DPPA5, WDR74, NODAL, SNRNP40, MSH6, RRP15, TMEM131, TRAPPC13, RAD1, GNL2, PRPF38A, PLK4, ALG13, AQR, UPP1, SMARCA5, CEP152,
ZNF226, RBM34, BRD8, MSH2, RPAP1, TARS2, URI1, ASXL1, RFC1, ZNF267, GABPA, ZMYM1, C9orf40, MARS2, TP53, PUS7, SNTB2, ZNF143, QTRT1, MTF2, CCNE1, UBR7, MTM1, OTUD4, NUP133,
SINHCAF, KIF9, GAB1, IPO5, CACYBP, CEP43, HNRNPK, CPSF4, L3MBTL2, DHX8, REST, DDX10, ZNF566, TRH, QTRT2, PCBP2, RLIM, EIF2S3, PIAS2, PTCD3, FIZ1, MKRN1, ENAH, UBA2, CENPT,
DHX38, DDX21, GET3, CSTF3, CEP57, THOC2, NUP160, FTSJ3, RUVBL2, TERF1, ESF1, PCDHGA12, EIF4A3, RIOK2, AJUBA, ATAD3A, HES1, FUS, RLF, NOC3L, PSTK, KDM3A, ORC1, DNTTIP2, N4BP3,
HEATR1, SLC25A3, NUDCD2, WDR43, MND1, HSP90AB1, TCERG1L, TRNT1, EMC8, UTP4, EXOSC6, PAICS, ATG101, NFYB, USP10, PWP2, NOC4L, NOP14, ZCWPW1, DMRT1, GART, U2AF2, TAF2, SHQ1, METTL5,
TXNRD1, KTI12, NUP88, USP9X, PARP1, MORC2, DDX3X, WWOX, WEE1, DHX16, TTC13, ZNF707, RBIS, GMPR2, TCF3, YRDC, NOB1, WDR4, CHTF8, PPAT, TFAP4, ABCE1, GNL3, PDK1, SRFBP1,
TIMMDC1, HCFC1, MTR, NOAZFP, PSPC1, YES1, METTL2A, TASP1, RRS1, KNL1, MRE11, BEX1, NIFK, TTK, IARS2, TRIM24, TRIM28, GTF2H2, POLR3A, SOX2, SLC10A7, BUB1, RYBP, CAPRIN2, RHEBL1,
API5, WDR46, OGFOD1, ZMYND8, POLR1B, DHTKD1, KMT5C, TDH, GABRE, MOV10, CDK5RAP1, ZIC5, CHLSN, TRIML1, FBXO15, GBX2, ELAC2, POU4F2, LSM6, SOS1, DND1, GFER, THAP1, NANOG, RPS20,
ODF2, KCTD20, ADNP2, ULK4, EDA2R, RBMXL2, NEK2, WDHD1, NFATC2IP, MCF2, SLC28A1, AP4M1, RBM8A, TTF2, CKAP2L, RANBP17, EN2, CENPI, DHX35, RPP25, WDR86, TMC3, URB1, TTLL4, C14orf39,
GFPT2, SSTR5, SLC30A8, MSC, FAM90A1, PEX10, MREG, HROB, DCBLD1, HEATR3, BABAM2, RBM12, MYBL2, GPALPP1, TMCO6, ACP6, SSBP1, TRMT5, GLI1, RBM45, GCFC2, TMEM170A, ZNF449, NTHL1, RPS9,
BMP10, SOCS3, EXOSC5, AASDHPPT, FANCA, NID2, CD320, TOP2A, TSR1, METTL16, PARP2, SLC19A2, USF1, TET2, SKIL, ECT2, CWC27, OR6C3, FAXC, PARG, FRG1, CDCA2, PNPT1, AKAP8, TARBP2,
CAD, TBC1D16, NUP43, MPHOSPH10, CUL4B, ZNF14, POLR2E, GEMIN4, NIP7, SNRPD3, SRSF3, MBIP, RPLP0, EPB41L4A, DDX27, SARNP, RRP1B, RCC1, TTC39B, XRCC5, CAAP1, UBE2C, ZNF367, POLR1F, CRADD,
INTS2, TRIP12, MYO10, PYCR2, TMEM174, SRF, SGO2, NUP93, LMNB1, TGIF1, GRWD1, KDM4C, ATF7IP2, F8A1, WDR3, ADAMTS13, MCM3, FBXO38, CDYL, RNF44, RPF1, LINGO4, OR51F2, MAGEB16, MRPS30,
PRPF3, HAUS1, GLI2, RBM17, ADRM1, TASOR, PHRF1, PSMA3, UBE2E3, RPL14, MCM10, DDX20, PRPS1, CHEK2, KAT7, CTBP2, CTDP1, PAXIP1, DTYMK, DNAJC21, GTF2E1, CLNS1A, MIX23, SPNS1, LUC7L,
EP300, NACC1, ZFP57, FCF1, NUP188, ISY1-RAB43, H2AX, PROSER1, SBNO1, ENOPH1, KANSL2, RHBDL3, CDC5L, DIAPH1, POLA1, GLDC, CLP1, UBE2Q1, CCDC59, SAYSD1, TERT, VPS36, MMP17, TRMT10A, LDLRAD3,
TLE4, ABHD10, SMARCAD1, GTF2H4, NUDT21, DPY30, PRPF40A, ZNF317, MPDU1, ZBTB44, PNO1, CAMKMT, GTPBP3, COPS2, SETX, PRDM2, BCAS2, TOMM20, NUP153, CTC1, POLR1C, TIMELESS, LSM3, OR8D2, TJP2,
PRMT1, XPO5, AP1G1, SMC2, F2RL1, EED, EIF2A, EXOSC2, PRP4K, RPRD1B, BAG4, PARN, NUP58, ATF2, RANGAP1, KRAS, ERH, RBPJ, ZCCHC4, EIF3G, RPA2, SETD6, PSMD12, RAD23B, CACTIN,
G2E3, LIG3, CPSF2, HDGFL2, DNAAF2, TAF1C, RUVBL1, RBPMS2, ANP32A, ZGRF1, ZNF462, SPTLC3, BEX4, LIG1, DHX15, TRUB1, GINS1, RPS23, EPHA6, KIF18A, PPIG, NIF3L1, INTS5, MORC3, RNASEH2B,
ITPA, TLR9, ZNF292, PSMA8, PYGO2, KDM1A, WBP11, CENPC, RSF1, NFX1, ERCC3, MTX1, OARD1, HERC4, IARS1, RBM14, KIF20B, NDST4, LYAR, NUFIP2, SRSF2, E2F8, EPOP, HDAC6, RNF17,
EPHA2, CEBPZ, UTS2R, DENR, CCDC77, ABCC4, HAPLN3, NAT10, PASK, PIP4K2B, ZNG1A, RAN, RNPC3, TRIM71, TOPBP1, CHAF1B, PTCH2, DCPH1, SYCE1, SPDL1, SLC38A8, RRP9, AARD, CDCA5, TEX11,
SIAH1, TEX19, HMCES, ACOD1, ARMH3, BRWD3, ZBTB8A, SALL3, RAD51C, CST9, THADA, ACCSL, TAMALIN, STYXL2, SLC7A7, CEP78, FGF19, ZC3H8, CECR2, PMS2, CLN8, PAIP1, PRC1, DYRK3, PSRC1,
CENPH, ZNF35, TCEAL7, SP5, PIPOX, WRAP53, RHO, OR5V1, TCFL5, ADAT2, SGO1, DCP1A, KHDC3L, NOL8, ZBTB45, SPRY4, NOXO1, PEMT, C18ORF21, KBTBD13, LOC101929327, ERI2, RBMX2, PPIL4, ZNF22,
RBM48, TEDC1, MCMDC2, MOV10L1, POU2F1, KCND1, KCND3, BLM, FDXACB1, GBP1, RCOR2, MAST1, TNFSF11, SLC9C1, PAX6, RAD54L, FBXO8, RASGRP4, ZCCHC10, DTWD2, SPC24, TIGAR, ZC3H18, FFAR1, COIL,
ZNF518B, WDR62, DTWD1, BRCA2, PPP6R3, BCLAF3, NFU1, EEF1E1, TFDP1, DUS1L, TMEM214, KLF2, GJC1, KLF16, PLA2G6, KNSTRN, ORC5, SLC71A1, RRP12, RANBP1, TFB1M, RABGGTB, EXOSC3, MEAK7, NAA30,
SLC29A2, ABL1, EFCAB5, EXOC3L1, ZBTB21, PPP2R2A, KCNQ1OT1, TDP2, NUP50, CAPS2, ARNT, ROS1, MTFR2, SAE1, L2HGDH, TAF5, UNG, KARS1, SMC3, RABL3, FGD1, NUP62, SPRTN, AKAP19, ADAD2,
MED1, TRIP13, MIS18BP1, TATDN2, PIF1, SLC29A1, PSMA5, HNRNPDL, INCENP, ASPSCR1, EIF3L, PML, CDT1, KLHL12, USP48, PRMT3, OOEP, TAF8, PNPLA6, DHX30, SHCBP1, NOL10, HDX, CCNB2, POLE2,
CCNB1, SLC38A2, ZSWIM1, RBM19, FXR1, MSANTD3, FASTKD4, TAF4B, ECD, RAD51, CDC37, NOP9, PDCD7, CHD4, POLD2, HBEGF, CDCA7, ESCO2, GTF2H1, CCDC43, CEP55, UPF2, PSMD2, HAT1, MRPS9,
MRI1, NSRP1, CTDSPL2, MED4, E2F3, SRSF1, THUMPD1, MRPL22, GCN1, GTF2E2, SNORD22, FSAF1, STIP1, PRR11, DVL2, FAM110D, RNPS1, TSEN2, NRF1, DMAP1, RCC2, ABHD14A, SLC35E1, INTS4, CWF19L2,
IL6R, MCM4, ANKRD10, CKAP2, KATNBL1, PELP1, WDR77, DBF4, XYLT1, PAK4, RADIL, RBM26, EIF4B, RFC3, MTMR7, RAD17, SF3B4, MRPS2, PFDN6, IPO9, PSMG1, RCC1L, COG4, RARS2, ODC1,
XRCC6, KIF15, NCAPD3, DDX28, CLIP4, S100PBP, RACGAP1, WDR89, REV1, ESPL1, NUP37, OFD1, LZIC, PPP4R1, THOC6, YTHDF2, HIRIP3, PTTG1, MED26, HDIP1, CHAMP1, XPNPEP1, TAF1A, PUS10, NCAPD2,
RPA1, PRMT5, MCM3AP, DDX41, SPRYD4, PEAK1, TRMT1, XPO7, ISYNA1, MTA1, ZNF451, DCTPP1, LYPD4, AHCTF1, HSF2, BRD4, LRWD1, RND3, DNAJC24, MRPL40, ZNF346, SRSF6, DPF2, ZNF280D, ARIH2,
IPO8, URGCP, OIP5, PSMB6, SCAF4, CHD1L, CENPM, RECQL, THOC5, INTS11, ATG14, NIPSNAP1, EIF3J, ASPM, ZNF799, RABIF, CTR9, YDJC, TPX2, SETMAR, R3HCC1, CASP3, METTL24, GID8, C3orf38,
MKRN3, GGN, ZNF780A, DCAF4, MMACHC, MTHFD1, RNF2, GTPBP4, PPP1R10, COX18, DHPS, UBE2J2, LIN54, RNASEH2A, WTAP, JAM2, KAT2B, PIGC, CASP8AP2, CNOT3, NDC80, WDR75, E2F4, KLF10, POLDIP3,
ADI1, SLC38A4, GOT1L1, NAA40, CCT6A, SAP30, BAX, PCID2, BCCIP, TRA2A, SNRPF, CDKN3, TPD52L3, OR51T1, OPN5, FASTKD3, ZDHHC12, USP34, UCK2, DDIAS, TRIM59, WDFY1, TCL1A, GPN3, FCSK,
TEDC2, COX6B2, CUL2, TTC27, REG1B, MRGPRG, KLHDC4, SLC7A1, POU4F3, TEFM, ALKBH2, ZNF423, GABRR1, GTF3C4, PHLDA2, DAZL, MRPL39, ZNF473, MAEL, LRRC34, CDC25A, PLA2G1B, MKS1, MASTL, BORA,
ETV4, BUB1B, HASPIN, DCTD, ZNF184, STAG3, RCL1, RNASEH1, CCDC14, ZNF280B, CLEC3A, CNOT1, PIWIL2, CCDC169-SOHLH2, LSM12, BEND4, NTF4, AARSD1, TNC, CCDC61, ZNF433, G3BP2, POLE, TM4SF5, MED23,
MCHR1, MEI1, DCP2, RPUSD4, RFX1, PPIE, TBX19, DDX1, BOP1, KAT6B, CAP1, HYLS1, RPL4, POLR3G, LIN28A, HELQ, MIEF1, ACTR6, YAE1, CASTOR1, TBP, WDR35, RECQL4, ARHGAP11A, KCTD5,
CCAR1, NEXMIF, TBC1D25, SLC20A1, HUNK, NCAPG, C4orf36, PSME3IP1, SNRPD1, HIC2, PRIM2, NHP2, SUPV3L1, MAP1S, SPAG5, SERBP1, CELF1, ZNF280C, SLC7A6OS, CENPA, PIGA, PRRC2C, UCHL3, COMMD10, CPSF1,
ZSWIM7, RAB1A, HIKESHI, POLR1H, PIK3R4, MYBBP1A, MRPL37, NUP107, POLR2C, HNRNPA1, TADA2A, FANCD2, SMG5, GEMIN6, VBP1, DDX56, SYCP3, MPHOSPH6, KAT2A, MTPAP, SLBP, PPIL1, CHRNA9, SFSWAP, CBX7,
HYPK, ZIK1, NPM1, AVPI1, FMR1, HUS1, LRCH2, CKS1B, SNRNP70, CNOT9, RPAP3, TSEN54, SLC35B4, UBXN7, RARG, ING5, UBE3A, GATAD2A, TAF9, CRY1, TLK2, ETF1, SIX4, BAZ1B, ZNHIT6,
FANCB, HGH1, SOX21, MRPS10, DNMT3B, NUP54, IQCF4P, AAAS, AFG3L2, NUP42, HAUS2, OTOG, CCT3, FXR2, DDX51, HARS1, TTC4, CACUL1, HNRNPUL2, BRCA1, MELK, AKT1S1, PSMC6, NUDT1, PRPSAP2,
KLF11, PPM1G, GSTCD, DNAJC8, TRMT6, LARS1, DCPS, GINS4, RBM27, PORCN, USP28, ILF2, MPLKIP, ATF1, TEAD2, KMT2B, OR10H1, KPNA2, TFRC, RIOX1, WDR5, WBP4, SNRNP48, ANKRD17, NELFCD,
FNTA, CMSS1, RAD9B, BDP1, EEF1G, UTP25, IGF2BP1, TTPA, RAD21, TWF1, SLC9B1, ZBTB32, NIT2, TRIM36, PAQR3, DNAAF10, DCAF13, NSL1, ZSCAN12, PDCD2, CENPQ, KSR2, CDC45, ELP3, GLMN,
HNRNPAB, PSMA4, CHD9, DYDC2, SAP30BP, ZNF322, PCBP1, UBA6, MPHOSPH8, OTX2, PUM3, WDR33, FCAMR, HAUS6, SUV39H2, DORIP1, EIF2B5, PTBP1, INTS13, OR4D5, RBM3, STOML2, STAG1, AIRE, TOP3B,
SENP2, CCT2, EIF4ENIF1, GPAT2, NFYC, RIOK1, EIF4A1, PFDN4, ZFAND3, WDR12, SYCE2, NUCKS1, BCKDHB, STRIP1, MDM2, MIF, PMAIP1, RACK1, TOMM70, TIMM8A, CSE1L, NUP98, LY6G5B, SETD5, SNRPA1,
LRPPRC, POU3F1, MSH3, SLC9A5, BZW1, FNBP4, METTL18, WDR45B, QRICH1, FAM133B, KANK3, THOP1, LIPC, DHX33, NKRF, LYRM4, FAF1, QRSL1, PRX, MDK, OR52E8, ARMC12, NUP35, SLC35F2, KNTC1,
MEPCE, DDX4, PLRG1, FBXO30, EEF1B2, TEX14, SLC39A14, FAM185A, ANLN, NUBP2, LRCH3, TRIM27, NAA16, PATL2, CLSPN, PRR23A, PHF6, SALL4, CPSF4L, DLL3, CCDC158, LOC728637, TJAP1, DNAJB6, GTSF1L,
PLA2G10, AARS2, CYP26A1, TFR2, ZCCHC3, GPATCH4, CENPP, ARHGAP19, GPSM2, THBS1, DCAKD, PARPBP, SHMT1, EIF3K, JMJD1C, ANKRD60, TAF15, METTL8, LIN7C, UBE2T, GRPEL2, AHCY, MARCHF5, DDX59, IGSF23,
RBM4, RFXANK, OTOF, NDUFAF6, NRAS, ANKRD49, GATAD1, FNTB, DUS3L, PNLDC1, DHX29, NOP2, CALCOCO2, KPNA3, PA2G4, GIGYF2, MIER2, RIOX2, MRPL50, USP1, UBQLN4, RAD51AP1, DAZAP1, CTCF, ANKRD37,
DYNC2I2, COL6A2, PKLR, AGER, C8orf76, PPID, SYNDIG1L, PIM2, REN, KIRREL2, TNPO2, NUDCD1, LCA5, WDR36, DNAJA2, CDK2AP1, PRTG, PALB2, DAXX, DUSP5, TSN, VCPKMT, BCL3, GTPBP1, SIN3A,
SMG7, GNPDA1, PRPF8, NCAPH, C7, PHOX2A, METTL14, SMARCA4, HMGA1, ZNRF3, TTC14, ZFAND1, KDM2B, GPNMB, CENPV, SLC20A2, SMARCC1, GLO1, SCO1, MYCBP, CRKL, SUZ12, TFE3, RESF1, PITPNB,
AQP6, KATNB1, BYSL, UBR1, EIF5A, HNRNPM, PRPF6, NXT1, RFWD3, HSPA14, HOOK2, C1orf174, PPP1CC, CORO1C, SETD4, CYP21A2, LAP3, GSTA4, LSM1, UCHL5, SMTNL2, NCOA3, DNAJC19, TXLNA, RITA1,
ZNF296, MRPL44, SLC2A1, SPACA3, MLH3, DGCR8, KIF2A, MRPL46, CEP192, EIF5B, CDK11B, DARS1, MCM7, GORAB, NCBP3, IPO4, PPP1R8, TARDBP, ARMC6, ENPP3, MAT2A, TRMT61A, MED30, WASF3, ZNF770,
TUBGCP5, MTG1, VIRMA, EXOSC10, ZNF219, MTMR9, IL2RA, NOPCHAP1, MTDH, PCGF6, ARL5A, CDK7, MRPL18, SNRNP25, NOLC1, SRM, POLR2H, SNU13, COMMD5, PRSS21, TAF4, CFDP1, APEX1, DET1, SF3A3,
SLC12A4, POLR2I, SENP1, USB1, NME4, CHD1, SFPQ, SLC2A3, RANBP2, CCDC112, GGA2, PSMD5, RRM2, ZBTB3, RPN1, CYB5R1, PGK1, AURKA, XRN2, SAFB, CMTM2, RANBP3, PFDN2, WDR82, DLG1,
PDCD10, TUBD1, PHF20, TRAIP, EML4, MSTO1, SPRED1, C1QBP, ZBTB40, OXT, RICTOR, RPS24, SELENOI, TAF11, CDK8, PTK7, DMRTB1, TRAPPC11, LSM4, GTF2F1, VPS35, ZNHIT3, RARA, MRTO4, RAE1,
RPS19BP1, BCAT2, UBE3D, HSP90AA1, MFN1, DSCC1, FEN1, EGR1, BMS1, NEUROD1, FBXL14, CCT4, ADNP, IFT52, FBL, TIMCC, SNIP1, KPNA1, PPP1R3E, PCGF3, COBL, ZNF580, BRS3, LUC7L3, SHLD2,
DHX37, CDC7, CCDC127, EIF3C, INTS3, CLMB, STIL, FARSB, CARM1, LARP1, RTEL1, PATL1, KLK12, PSMB4, HAUS4, RFC4

Set: embryonic stem feeder layer
